Organism: Mus musculus
Source: RegNetwork

Targets (22):
Bax, Clu, Foxo4, H2ax, Lig4, Lmna, Mre11a, Msh6, Ncoa6, Parp1, Pcna, Pou5f1, Prkdc, Rad50, Sirt1, Sirt3, Tert, Tfcp2l1, Wrn, Xrcc4, Xrcc5, Zic2

Regulator: Xrcc6 (X-ray repair cross complementing 6)
